# heme import into cell

Organism: Schizosaccharomyces pombe
Source: Gene Ontology annotations
Aspect: biological process
Evidence codes: IMP mutant phenotype

The directed movement of a heme from outside of a cell into a cell. This may occur via transport across the plasma membrane or via endocytosis.

Genes annotated directly (1):
- shu1 (protein Shu1): involved in, IMP PMID:25733668; IMP PMID:29549126

Further genes annotated to more specific terms (1):
str3

Identifier: GO:0140420
Parent terms: is a heme transport; is a iron import into cell
Child terms with annotated genes: heme import across plasma membrane (1)
